Gene set: Saquinavir
Species: Homo sapiens
Database: Harmonizome dataset HMDB Metabolites of Enzymes
Link: http://www.hmdb.ca/metabolites/HMDB15362
Set type: metabolite
Association: protein-metabolite associations by manual literature curation
Measurement: association by literature curation

Genes (15):
ABCB1, ABCC1, ABCC2, ABCG2, CYP11A1, CYP2C19, CYP2C8, CYP2C9, CYP2D6, CYP3A4, CYP3A5, CYP3A7, SLC22A1, SLCO1A2, SLCO1B1
